familial combined hyperlipidemia
Homo sapiens, Rat Genome Database disease ontology annotations

A type of familial lipid metabolism disorder characterized by a variable pattern of elevated plasma CHOLESTEROL and/or TRIGLYCERIDES. Multiple genes on different chromosomes may be involved, such as the major late transcription factor (UPSTREAM STIMULATORY FACTORS) on CHROMOSOME 1.

Identifier: DOID:13809
Synonyms: familial combined hyperlipidemias; familial multiple lipoprotein-type hyperlipidemia; FCHL; hyperbetalipoproteinemia with prebetalipoproteinemia; HYPERLIPIDEMIA, FAMILIAL COMBINED, LPL RELATED; mixed hyperlipidaemia
Parent terms: is a familial hyperlipidemia
Child terms with annotated genes: Hyperlipidemia, Combined, 1 (1)
Evidence codes: EXP inferred from experiment; IAGP association of genotype and phenotype; IEP expression pattern; ISO sequence orthology

Genes annotated directly (16):
- ADD1 (adducin 1): IAGP PMID:11775124
- ALPL (alkaline phosphatase, biomineralization associated): IEP PMID:16336518
- APOA2 (apolipoprotein A2): IEP PMID:12738753
- APOB (apolipoprotein B): IAGP from ClinVar; IAGP from ClinVar PMID:1431583; IAGP from ClinVar PMID:14732481; 22 more
- APOC3 (apolipoprotein C3): IAGP PMID:9062353; ISO PMID:15863838
- APOE (apolipoprotein E): IAGP PMID:12915220; IAGP PMID:17127808
- FASLG (Fas ligand): EXP from CTD PMID:15063428
- HNF4A (hepatocyte nuclear factor 4 alpha): IAGP PMID:18340007
- LIPC (lipase C, hepatic type): IAGP PMID:16338252
- LPL (lipoprotein lipase): EXP from CTD; IAGP from OMIM; IAGP from ClinVar PMID:25741868; 1 more
- SERPINE1 (serpin family E member 1): IEP PMID:18417194
- THBD (thrombomodulin): IEP PMID:15262191
- TLR2 (toll like receptor 2): IEP PMID:26497845 | treatment, ISO PMID:26497845
- TLR4 (toll like receptor 4): IEP PMID:26497845 | treatment, ISO PMID:26497845
- USF1 (upstream transcription factor 1): EXP from CTD; IAGP from ClinVar
- VWF (von Willebrand factor): IEP PMID:18417194

Shown not to apply (1):
- APOC3 : no association, IAGP PMID:9812922
